Phenotype: normal protein localization to cell tip during cellular response to salt stress
Species: Schizosaccharomyces pombe
Database: PomBase single-locus phenotype annotations
Description: A cell phenotype observed in the vegetative growth phase of the life cycle in which the localization of a protein to the cell tip is normal (i.e. indistinguishable from wild type) during a cellular response to salt stress.
Identifier: FYPO:0004467
Synonyms: normal protein localisation to cell tip during cellular response to salt stress; normal protein localization to cell end during cellular response to salt stress; normal protein localization to cell tip during cellular response to salt stress during vegetative growth
Parent terms: is a normal protein localization to cell tip during vegetative growth

Genes whose perturbation gives this phenotype (4):
- nem1 (Nem1-Spo7 phosphatase complex catalytic subunit Nem1): nem1delta (deletion, microscopy) PMID:39540318
- pik1 (1-phosphatidylinositol 4-kinase Pik1): pik1+ (wild_type, Ectopic, microscopy) PMID:39540318
- rad24 (14-3-3 protein Rad24): rad24delta (deletion, microscopy) PMID:24451546
- rad25 (14-3-3 protein Rad25): rad25delta (deletion, microscopy) PMID:24451546
